Organism: Homo sapiens
Source: DSigDB
Evidence: ChEMBL activity

Targets (1):
- EHMT2 (euchromatic histone lysine methyltransferase 2): Potency 25118.9 nM

Compound: mizoribine
